Pfaundler-Hurler Syndrome
Homo sapiens, Enrichr library DisGeNET

Set type: genes associated with a disease
Resource: https://www.disgenet.org

Genes (25):
AGA, HGSNAT, GNPTG, GLB1, SGSH, RPS27, MPEG1, GNS, SUMF1, GNPTAB, IDUA, TBX1, VCAN, MAN2B1, SLC26A1, VPS33A, FUCA1, NEU1, ARSB, NAGLU, GUSB, TTK, IDS, GNE, CTSA
